# dengue

Organism: Homo sapiens
Source: Harmonizome dataset GeneRIF Biological Term Annotations
Set type: biological term
Association: gene-biological term associations from literature-supported statements describing functions of genes
Measurement: association by literature curation

Genes (125):
ABCF1, ACTA1, ADAM17, ADAR, AKT1, ANGPT1, ANGPT2, ARF4, ARF5, BCL2, CALR, CASP1, CAV1, CCL2, CCL3, CCL5, CCNT1, CCR1, CD209, CDK9, CFH, CLDN1, CLEC5A, CMA1, CSF2,
CXCL10, CXCL8, DAXX, DDX6, DLL1, DLL4, EXOC1, F3, FASN, FCGR1A, FCGR2A, FLT1, FURIN, HLA-A, HLA-B, HLA-DRB1, HMGB1, HMGCR, HNRNPC, HNRNPH1, HSPA8, HSPD1, ICAM1, IFIH1, IFITM1,
IFITM2, IFITM3, IFNA1, IFNB1, IKBKE, IL10, IL11, IL1B, IL1RN, IL2RG, IL33, IL33R, IL4, IL6, ILF3, ITGB1, ITGB3, KDR, KPNA2, KPNB1, LILRB1, LTA, MAPK14, MAVS, MICA,
MICB, MIF, MIR146A, MMP2, MYO5C, NFKB1, NRBP1, NUCLEOLIN, OAS1, OAS2, OAS3, PDIA3, PIK3CA, PLAT, PLCE1, PLG, PROC, PTGIS, PTGS2, RAB18, RAB5A, RAB8A, RIGI, RPSA, RSAD2,
SDC2, SERPINE1, SND1, SSB, STAT2, STING1, TAP1, TAP2, TGFB1, THPO, TLR3, TLR4, TNF, TNFRSF9, TNFSF10, TP53, TPSAB1, TRAF6, TREM1, TRIM56, UBR4, VCAM1, VDR, VEGFA, VIM
